Gene list: PE(18:3(9Z,12Z,15Z)/16:1(9Z))
Species: Homo sapiens
Database: Harmonizome dataset HMDB Metabolites of Enzymes
Link: http://www.hmdb.ca/metabolites/HMDB09155
Set type: metabolite
Association: protein-metabolite associations by manual literature curation
Measurement: association by literature curation

Genes (42):
PLA2G2D PLA2G4B ATP8B1 SELENOI PLA2G12B PLA2G4A PEBP4 CEPT1 ATP8A1 ATP10A PLA2G2F PLSCR3 PLA2G3 ATP11B ATP9A PLD4 PEMT ATP11C PLA2G5 ATP8A2 PLTP NAPEPLD PISD ATP10D ATP8B3
PLSCR5 ABHD4 PLD3 ATP8B2 PLD1 PLD2 PLA2G6 PLA2G2E PLSCR4 PLA2G10 ATP8B4 PLSCR2 ATP11A PEBP1 PLA2G1B PLSCR1 ATP10B
